GO term: acetylserotonin O-methyltransferase activity
Species: Mus musculus
Database: Gene Ontology annotations
Description: Catalysis of the reaction: S-adenosyl-L-methionine + N-acetylserotonin = S-adenosyl-L-homocysteine + melatonin. Melatonin is also known as N-acetyl-5-methoxytryptamine.
Identifier: GO:0017096
Parent terms: is a O-methyltransferase activity; is a S-adenosylmethionine-dependent methyltransferase activity
Aspect: molecular function
Evidence codes: IBA biological aspect of ancestor; IDA direct assay; IEA electronic annotation; IMP mutant phenotype; ISO sequence orthology

Genes annotated directly (1):
- Asmt (acetylserotonin O-methyltransferase): enables, IDA PMID:20308563; IMP PMID:3941912; IEA; IBA; 1 more
